Gene list: PE(22:5(7Z,10Z,13Z,16Z,19Z)/22:5(7Z,10Z,13Z,16Z,19Z))
Species: Homo sapiens
Database: Harmonizome dataset HMDB Metabolites of Enzymes
Link: http://www.hmdb.ca/metabolites/HMDB09671
Set type: metabolite
Association: protein-metabolite associations by manual literature curation
Measurement: association by literature curation

Genes (42):
- ABHD4 (abhydrolase domain containing 4, N-acyl phospholipase B)
- ATP10A (ATPase phospholipid transporting 10A (putative))
- ATP10B (ATPase phospholipid transporting 10B (putative))
- ATP10D (ATPase phospholipid transporting 10D (putative))
- ATP11A (ATPase phospholipid transporting 11A)
- ATP11B (ATPase phospholipid transporting 11B (putative))
- ATP11C (ATPase phospholipid transporting 11C (ATP11C blood group))
- ATP8A1 (ATPase phospholipid transporting 8A1)
- ATP8A2 (ATPase phospholipid transporting 8A2)
- ATP8B1 (ATPase phospholipid transporting 8B1)
- ATP8B2 (ATPase phospholipid transporting 8B2)
- ATP8B3 (ATPase phospholipid transporting 8B3)
- ATP8B4 (ATPase phospholipid transporting 8B4 (putative))
- ATP9A (ATPase phospholipid transporting 9A)
- CEPT1 (choline/ethanolamine phosphotransferase 1)
- NAPEPLD (N-acyl phosphatidylethanolamine phospholipase D)
- PEBP1 (phosphatidylethanolamine binding protein 1)
- PEBP4 (phosphatidylethanolamine binding protein 4)
- PEMT (phosphatidylethanolamine N-methyltransferase)
- PISD (phosphatidylserine decarboxylase)
- PLA2G10 (phospholipase A2 group X)
- PLA2G12B (phospholipase A2 group XIIB)
- PLA2G1B (phospholipase A2 group IB)
- PLA2G2D (phospholipase A2 group IID)
- PLA2G2E (phospholipase A2 group IIE)
- PLA2G2F (phospholipase A2 group IIF)
- PLA2G3 (phospholipase A2 group III)
- PLA2G4A (phospholipase A2 group IVA)
- PLA2G4B (phospholipase A2 group IVB)
- PLA2G5 (phospholipase A2 group V)
- PLA2G6 (phospholipase A2 group VI)
- PLD1 (phospholipase D1)
- PLD2 (phospholipase D2)
- PLD3 (phospholipase D family member 3)
- PLD4 (phospholipase D family member 4)
- PLSCR1 (phospholipid scramblase 1)
- PLSCR2 (phospholipid scramblase 2)
- PLSCR3 (phospholipid scramblase 3)
- PLSCR4 (phospholipid scramblase 4)
- PLSCR5 (phospholipid scramblase family member 5)
- PLTP (phospholipid transfer protein)
- SELENOI (selenoprotein I)
